Organism: Homo sapiens
Source: Harmonizome dataset HMDB Metabolites of Enzymes
Set type: metabolite
Association: protein-metabolite associations by manual literature curation
Measurement: association by literature curation

Genes (34):
- APOA1 (apolipoprotein A1)
- APOA4 (apolipoprotein A4)
- APOA5 (apolipoprotein A5)
- APOB (apolipoprotein B)
- APOC3 (apolipoprotein C3)
- APOE (apolipoprotein E)
- CD36 (CD36 molecule (CD36 blood group))
- CEL (carboxyl ester lipase)
- CES1 (carboxylesterase 1)
- CETP (cholesteryl ester transfer protein)
- CPT1A (carnitine palmitoyltransferase 1A)
- CPT1B (carnitine palmitoyltransferase 1B)
- CPT2 (carnitine palmitoyltransferase 2)
- DGAT1 (diacylglycerol O-acyltransferase 1)
- DGAT2 (diacylglycerol O-acyltransferase 2)
- LIPA (lipase A, lysosomal acid type)
- LIPC (lipase C, hepatic type)
- LIPE (lipase E, hormone sensitive type)
- LIPF (lipase F, gastric type)
- LIPG (lipase G, endothelial type)
- LPL (lipoprotein lipase)
- MGLL (monoglyceride lipase)
- MOGAT1 (monoacylglycerol O-acyltransferase 1)
- MOGAT2 (monoacylglycerol O-acyltransferase 2)
- MOGAT3 (monoacylglycerol O-acyltransferase 3)
- MTTP (microsomal triglyceride transfer protein)
- P4HB (prolyl 4-hydroxylase subunit beta)
- PLB1 (phospholipase B1)
- PNLIP (pancreatic lipase)
- PNLIPRP1 (pancreatic lipase related protein 1)
- PNLIPRP2 (pancreatic lipase related protein 2 (gene/pseudogene))
- PNPLA3 (patatin like domain 3, 1-acylglycerol-3-phosphate O-acyltransferase)
- PNPLA4 (patatin like domain 4, phospholipase and triacylglycerol lipase)
- SLC27A1 (solute carrier family 27 member 1)

Gene list: TG(20:3(5Z,8Z,11Z)/20:3(5Z,8Z,11Z)/20:4(8Z,11Z,14Z,17Z))
Link: http://www.hmdb.ca/metabolites/HMDB51098
